Curated Gene Ontology annotations of one organism
Evidence codes: ISS sequence or structural similarity

mitochondrial inner membrane (cellular component, GO:0005743)
- cob (Cytochrome b): located in, ISS

Organism: Spizellomyces punctatus
